Organism: Aspergillus nidulans FGSC A4
Source: Gene Ontology annotations
Aspect: biological process
Evidence codes: IBA biological aspect of ancestor; IEA electronic annotation; IMP mutant phenotype

Genes annotated directly (3):
- stu1: involved in, IEA
- alpA (protein alpA): acts upstream of or within, IMP PMID:17237365
- eb1 (microtubule-binding protein BIM1): involved in, IBA

Further genes annotated to more specific terms (2):
ANIA_10478 nap1

GO term: regulation of microtubule polymerization or depolymerization
Any process that modulates the frequency, rate or extent of microtubule polymerization or depolymerization by the addition or removal of tubulin heterodimers from a microtubule.
Identifier: GO:0031110
Parent terms: is a regulation of microtubule cytoskeleton organization
Regulates: regulates microtubule polymerization or depolymerization
Child terms with annotated genes: positive regulation of microtubule polymerization or depolymerization (2); regulation of microtubule polymerization (2)
